# increased fecundity

Organism: Drosophila melanogaster
Source: FlyBase phenotype annotations (phenotypic class, or the anatomical structure affected)
Aspect: phenotypic class

Phenotype that is an increase in the number of gametes produced.

Genes whose perturbation gives this phenotype (14):
- Indy (I'm not dead yet): Indy<302> PMID:11118146; Indy<206> PMID:11118146; Indy<302> (conditional) PMID:12626742; 1 more
- Cyp6g1 (Cytochrome P450 6g1): Cyp6g1<DDT-R> (dominant, female) PMID:18338338
- EcR (Ecdysone receptor): EcR<V559fs> (dominant, female) PMID:12610309
- CG32814 (uncharacterized protein): eggpl<1> PMID:37603128
- p1130: p1130<EP1130> PMID:19302370
- CG3776 (uncharacterized protein): CG3776<EP835> (female) PMID:18275960
- Hsp23 (Heat shock protein 23): Hsp23<KO2> (female, heat sensitive) PMID:34562590; Hsp23<KO1> (female, heat sensitive) PMID:34562590
- Hsp70Aa (Heat shock protein 70 Aa): Hsp70Aa<111IIa> (heat sensitive) PMID:18347937; Hsp70Aa<30IIb-Aa> (heat sensitive) PMID:18347937; Hsp70Aa<369I> (heat sensitive) PMID:18347937
- CycT (Cyclin T): CycT<j11B2> (dominant) PMID:37982586
- CG12279 (uncharacterized protein): Tst1<1> PMID:40563325
- AstC (Allatostatin C): AstC<1> (female) PMID:33479181
- Gr63a (Gustatory receptor 63a): Gr63a<1> (female) PMID:20422037
- Hsp70Ab (Heat shock protein 70 Ab): Hsp70Ab<30IIb-Ab> (heat sensitive) PMID:18347937
- Nf1 (Neurofibromin 1): Nf1<hs.PT> PMID:17369827

Identifier: FBcv:0006001
Parent terms: is a phenotype
